Organism: Mus musculus
Source: Enrichr library MGI Mammalian Phenotype Level 4 2024
Set type: genes associated with a phenotype
Resource: http://www.informatics.jax.org/

Genes (21):
Chtop H13 Prmt7 Col4a2 MORC2 Atp11a Brd2 Ssr2 Coro1c Cert1 Pierce1 Sh3pxd2a Adamts3 Trappc9 Zmynd11 Tcf7l2 Actn4 Cbx6 Cirsr Psph Rpgrip1l

Gene list: Heterochrony MP:0014021
